Disease: brain small vessel disease 5 with osteoporosis
Species: Mus musculus
Database: Alliance of Genome Resources disease annotations
Description: A brain small vessel disease characterized by onset of neurologic symptoms in adulthood. Features include cognitive decline, psychiatric disturbances, osteoporosis with frequent fractures, and cerebral infarctions associated with brain imaging abnormalities, including lacunal infarcts, microbleeds, enlarged perivascular spaces, white matter abnormalities, and brain atrophy that has material basis in heterozygous mutation in the ARHGEF15 gene on chromosome 17p13.
Identifier: DOID:0061235
Synonyms: ARHGEF15-RELATED CONDITION; brain small vessel disease 5; BSVD5
Parent terms: is a autosomal dominant disease; is a brain small vessel disease
Evidence codes: IEA electronic annotation

Associated genes (1):
- Arhgef15 (Rho guanine nucleotide exchange factor 15): implicated via orthology, IEA based on ARHGEF15 (Hsa)
